Organism: Homo sapiens
Source: Harmonizome
Sets of proteins targeted by drugs by data aggregation

ACETOHEXAMIDE: KCNJ1, ABCC8, KCNJ11
  An N-sulfonylurea that is urea in which a hydrogen attached to one of the nitrogens is replaced by a p-acetylphenylsulfonyl group, while a hydrogen attached to the other nitrogen is replaced by a cyclohexyl group. (Chemical Entities of Biological Interest Ontology, CHEBI_28052)
SAPITINIB: ERBB3, ERBB2, EGFR, BRAF
THIDIAZURON: AR
FLUMEQUINE: BAZ2B, EHMT2
CAMBENDAZOLE: GMNN, AR
AM-630: CNR2, TSHR, ALDH1A1, CYP1A2, CYP3A4
MT-1207: ADRA1B, ADRA1D, ADRA1A, HTR2A
AVOBENZONE: TDP1, KAT2A, RECQL, APEX1
ANATIBANT: BDKRB2
CYCLOSERINE: AKR1A1, GRIN1, HIF1A, EHMT2
BUTACHLOR: NFE2L2, AR
  An anilide that has formula C17H26ClNO2. (Chemical Entities of Biological Interest Ontology, CHEBI_3230)
CANVERIXIN: ACKR3
DOLASTATIN 10: BCL2
NEMONAPRIDE: ANKK1, DRD2, DRD4, DRD3
  A racemate composed of (2S,3S)- and (2R,3R)-enantiomers of nemonapride. Highly potent dopamine D2-like receptor antagonist; selective over D1-like receptors (Ki values are 0.1 and 740 nM for D2-like and D1-like receptors respectively). Also potent 5-HT1A receptor agonist (IC50 = 34 nM) and has affinity for sigma receptors. (Chemical Entities of Biological Interest Ontology, CHEBI_31899)
BAPINEUZUMAB: APP
NMS-P715: TTK, CTNNB1
SEVITERONEL: CYP17A1, AR
GSK4112: NR1D1, NR1H3
NIHP: ADRB1, ADRB2
VAD-044: AKT2, AKT3, AKT1
ATRELEUTON: ALOX5
L023103: OXTR, AVPR1A
THERAPEUTIC GROWTH FACTOR: AKR1B1
CALCIFEDIOL ANHYDROUS: CYP2R1, GMNN, VDR, AR
WISTIN: BRCA1
AVDORALIMAB: C5AR1
LIT-001: OXTR, AVPR2, AVPR1A
MS363: BPTF, BRD3
PIPERAQUINE: ATP2A1
FRAXETIN: ALOX15, FEN1, POLK, HSD17B10, KDM4A
  A hydroxycoumarin that has formula C10H8O5. (Chemical Entities of Biological Interest Ontology, CHEBI_5169)

Collection: DGIdb Drug Targets 2026
